Set: RNA Polymerase III Transcription Termination R-HSA-73980
Species: Homo sapiens
Database: Enrichr library Reactome 2022
Set type: genes taking part in a curated pathway
Resource: https://reactome.org/download-data

Genes (22):
CRCP, NFIA, NFIB, NFIX, POLR1D, POLR2E, POLR2F, POLR2H, POLR2K, POLR2L, POLR3A, POLR3B, POLR3C, POLR3D, POLR3E, POLR3F, POLR3G, POLR3GL, POLR3H, POLR3K, SMIM44, SSB
